microRNA set: sperm annulus (GO:0097227)
Species: Mus musculus
Database: miEAA, GO Annotations indirect mature

microRNAs (17):
mmu-miR-466d-5p mmu-miR-466n-3p mmu-miR-181a-5p mmu-miR-7b-5p mmu-miR-466k mmu-miR-466i-5p mmu-miR-541-5p mmu-miR-124-3p mmu-miR-297b-5p mmu-miR-297a-5p mmu-miR-2183 mmu-miR-694 mmu-miR-340-5p mmu-miR-26a-5p mmu-miR-466l-5p mmu-miR-297c-5p mmu-miR-301b-3p
